Relations of Homo sapiens ACTR2 in curated interaction databases, through Pathway Commons

ACTR2 interacts with ACOX1 (BioGRID) [PMID 35831314]; ACTA1 (BioGRID) [PMID 34079125]; ACTB (IntAct/BioGRID) [PMID 20308691, 26496610, 35271311]; ACTC1 (HPRD) [PMID 12019562]; ACTG1 (HPRD) [PMID 10781580]; ACTN4 (BioGRID) [PMID 35271311]; ACTR3 (BIND/IntAct/DIP/BioGRID/HPRD) [PMID 9889097, 10781580, 11052943, 11721045, 11741539, 11805826 and 17 more]; ACTR3B (IntAct/BioGRID) [PMID 17353931, 24981860, 28514442, 29568061, 33961781, 35271311]; AGR2 (BioGRID) [PMID 30575818]; AHCY (IntAct) [PMID 28877994]; ALAD (BioGRID) [PMID 22863883]; ANG (IntAct) [PMID 28777577]; ANGPT1 (BioGRID) [PMID 35271311]; ANLN (IntAct/BioGRID) [PMID 26496610, 31586073]; ANO7 (BioGRID) [PMID 32176628]; ANP32A (BioGRID) [PMID 35271311]; ANP32B (BioGRID) [PMID 22863883]; APOO (BioGRID) [PMID 32877691]; APPL1 (BioGRID) [PMID 35271311]; AR (BioGRID) [PMID 32814769]; ARL1 (BioGRID) [PMID 35271311]; ARL14EP (BioGRID) [PMID 35271311]; ARL3 (BioGRID) [PMID 35271311]; ARL6IP5 (BioGRID) [PMID 35271311]; ARL6IP6 (BioGRID) [PMID 35271311].
ACTR2 interacts with ARPC1A (IntAct/DIP/BioGRID) [PMID 11805826, 22939629, 24981860, 26186194, 26344197, 26496610 and 4 more]; ARPC1B (BIND/IntAct/DIP/BioGRID/HPRD) [PMID 11721045, 11741539, 20404198, 22863883, 22939629, 24981860 and 9 more]; ARPC2 (IntAct/DIP/BioGRID) [PMID 11805826, 20404198, 22863883, 22939629, 24981860, 26344197 and 5 more]; ARPC3 (IntAct/DIP/BioGRID/HPRD) [PMID 11721045, 11805826, 20404198, 22939629, 24981860, 26186194 and 8 more]; ARPC4 (BIND/IntAct/DIP/BioGRID) [PMID 11741539, 11805826, 20404198, 22863883, 22939629, 24981860 and 7 more]; ARPC5 (BIND/IntAct/DIP/BioGRID/HPRD) [PMID 11721045, 11741539, 11805826, 20404198, 22939629, 24981860 and 6 more]; ARPC5L (IntAct/DIP/BioGRID) [PMID 22939629, 24981860, 26344197, 26496610, 26655834, 35271311]; ASXL2 (BioGRID) [PMID 36180891]; ATIC (BioGRID) [PMID 35271311]; ATP6AP2 (IntAct/BioGRID) [PMID 26496610]; BAG1 (BioGRID) [PMID 22863883, 34428256]; BAIAP2 (BioGRID) [PMID 35271311]; BAK1 (IntAct/BioGRID) [PMID 17353931]; BAP1 (BioGRID) [PMID 35446349]; BASP1 (IntAct/BioGRID) [PMID 26496610]; BCAR3 (IntAct) [PMID 17353931]; BCL2L1 (BioGRID) [PMID 27684187]; BIRC3 (BioGRID) [PMID 30948266]; BLVRA (BioGRID) [PMID 35831314]; BMI1 (IntAct) [PMID 34316702]; BMP2 (BioGRID) [PMID 10880444]; BPNT1 (BioGRID) [PMID 35271311]; BTF3 (BioGRID) [PMID 33644029]; CACNG3 (HPRD) [PMID 11721045, 11741539]; CACYBP (BioGRID) [PMID 34079125].
ACTR2 interacts with CALD1 (BioGRID) [PMID 35271311]; CALM1 (BioGRID) [PMID 35271311]; CALM2 (BioGRID) [PMID 35271311]; CALM3 (BioGRID) [PMID 35271311]; CALR (BioGRID) [PMID 22863883]; CALU (BioGRID) [PMID 22863883]; CAPZA1 (BioGRID) [PMID 26344197]; CAPZA2 (IntAct/BioGRID) [PMID 26344197, 26496610]; CAPZB (BioGRID) [PMID 35271311]; CCNF (BioGRID) [PMID 36114006]; CCT2 (IntAct/BioGRID) [PMID 26496610, 34079125]; CCT3 (IntAct/BioGRID) [PMID 26496610, 34079125]; CCT4 (IntAct/BioGRID) [PMID 26496610, 34079125]; CCT5 (IntAct/BioGRID) [PMID 26344197, 26496610, 34079125]; CCT6A (IntAct/BioGRID) [PMID 26496610, 34079125]; CCT6B (BioGRID) [PMID 34079125]; CCT7 (IntAct/BioGRID) [PMID 26496610, 34079125]; CCT8 (IntAct/BioGRID) [PMID 26496610, 34079125]; CD44 (IntAct/HPRD) [PMID 17092940]; CDC34 (BioGRID) [PMID 29564676]; CDC37 (BioGRID) [PMID 34079125]; CDC42 (BioGRID) [PMID 31871319]; CDC5L (IntAct/BioGRID) [PMID 20467437]; CDC73 (IntAct) [PMID 29774127]; CEP128 (IntAct/BioGRID) [PMID 26638075].
ACTR2 interacts with CEP170 (IntAct/BioGRID) [PMID 26638075]; CEP63 (IntAct) [PMID 35709258]; CEP85L (BioGRID) [PMID 35271311]; CFL1 (IntAct/BioGRID) [PMID 26496610]; CFTR (IntAct) [PMID 26618866, 29924966, 31324722, 36012204]; CHEK2 (IntAct/BioGRID) [PMID 34591612]; CHMP4C (BioGRID) [PMID 31586073]; CHURC1 (IntAct/BioGRID) [PMID 24981860, 26496610, 33961781, 35271311]; CIT (BioGRID) [PMID 31586073]; CLASP1 (BioGRID) [PMID 35271311]; CLEC16A (BioGRID) [PMID 35271311, 36538041]; CLEC4D (BioGRID) [PMID 34709727]; CLEC4E (BioGRID) [PMID 34709727]; CLTA (IntAct/BioGRID) [PMID 26496610]; CLTB (IntAct/BioGRID) [PMID 26496610]; COBL (IntAct/BioGRID) [PMID 26496610]; CORO1A (BioGRID) [PMID 26344197]; CORO1B (BioGRID) [PMID 26344197]; CORO1C (IntAct/BioGRID) [PMID 22939629, 26344197, 26496610]; CRTAP (BioGRID) [PMID 22863883]; CRTC2 (BioGRID) [PMID 35271311]; CST1 (BioGRID) [PMID 36369321]; CTBP1 (IntAct) [PMID 31041561]; CTTN (IntAct/BioGRID/HPRD) [PMID 11018051, 12176354, 12732638, 26496610, 28877994, 35271311]; CUL3 (IntAct/BioGRID) [PMID 21145461, 35563538].
ACTR2 interacts with CUL7 (BioGRID) [PMID 24711643]; CYBRD1 (IntAct/BioGRID) [PMID 26496610]; DAB2 (IntAct/BioGRID) [PMID 26496610]; DAPK1 (IntAct/BioGRID) [PMID 32707033]; DBN1 (IntAct/BioGRID) [PMID 26496610]; DCPS (BioGRID) [PMID 29478914]; DHPS (BioGRID) [PMID 22863883]; DIABLO (BioGRID) [PMID 32877691]; DNAJA2 (BioGRID) [PMID 34079125]; DPP4 (BioGRID) [PMID 34709727]; DSG2 (IntAct/BioGRID) [PMID 26496610]; DUSP4 (IntAct/BioGRID) [PMID 31980649]; ECT2 (BioGRID) [PMID 31586073]; EEF2K (BioGRID) [PMID 22863883]; EFHD2 (BioGRID) [PMID 26344197]; EFL1 (BioGRID) [PMID 22863883]; EGFR (BioGRID) [PMID 24797263]; EGLN3 (BioGRID) [PMID 26972000]; EIF1B (IntAct) [PMID 17353931]; EIF2B1 (BioGRID) [PMID 35271311]; ELAVL1 (BioGRID) [PMID 19322201]; ELF5 (IntAct/BioGRID) [PMID 21988832]; EP300 (BioGRID) [PMID 30110629]; ERBB2 (HPRD) [PMID 17092940]; ERCC6 (BioGRID) [PMID 31722399].
ACTR2 interacts with ESD (BioGRID) [PMID 35271311]; ESR1 (IntAct/BioGRID) [PMID 20308691, 21182205, 33731348]; ESR2 (BioGRID) [PMID 29509190]; EVC2 (IntAct/BioGRID) [PMID 26638075]; EZH2 (BioGRID) [PMID 36517590]; FAM98B (BioGRID) [PMID 26344197]; FANCD2 (BioGRID) [PMID 31180492]; FBXW7 (BioGRID) [PMID 25720964, 29346117]; FKBP4 (BioGRID) [PMID 34079125]; FLNA (IntAct/BioGRID) [PMID 26496610]; FN1 (BioGRID) [PMID 19738201]; FUBP1 (BioGRID) [PMID 22863883]; GAPDH (BioGRID) [PMID 35271311]; GPRC5A (IntAct/BioGRID) [PMID 26496610]; GRB2 (IntAct/HPRD) [PMID 10781580, 12577067]; GRPEL1 (BioGRID) [PMID 22863883]; GSN (IntAct/BioGRID) [PMID 26496610]; H2AC4 (BioGRID) [PMID 22863883]; H2AC8 (BioGRID) [PMID 22863883]; HCLS1 (HPRD) [PMID 12534372]; HDAC6 (BioGRID) [PMID 35676659]; HIF1A (BioGRID) [PMID 27320910]; HLA-B (IntAct) [PMID 17353931]; HNRNPD (IntAct/BioGRID) [PMID 30021884]; HNRNPH1 (BioGRID) [PMID 26760575].
ACTR2 interacts with HSD17B10 (IntAct/BioGRID) [PMID 29128334]; HSP90AB2P (BioGRID) [PMID 35271311]; HSPA5 (BioGRID) [PMID 36042349]; HSPA8 (BioGRID) [PMID 27684187]; HSPBP1 (BioGRID) [PMID 22863883, 26344197]; IFITM1 (BioGRID) [PMID 34709727]; IFITM3 (BioGRID) [PMID 34709727]; INF2 (IntAct/BioGRID) [PMID 26496610]; IQGAP1 (IntAct/BioGRID) [PMID 26496610]; IQGAP2 (HPRD) [PMID 12515716]; ITPR3 (IntAct/BioGRID) [PMID 26496610]; KAT6A (BioGRID) [PMID 36180891]; KIF14 (BioGRID) [PMID 31586073]; KIFBP (BioGRID) [PMID 22863883, 34079125]; KLC2 (BioGRID) [PMID 35271311]; KRAS (BioGRID) [PMID 35271311]; L1TD1 (IntAct) [PMID 25702638]; LIMA1 (IntAct/BioGRID) [PMID 26496610]; LINC00632 (BioGRID) [PMID 36527092]; LRRK2 (IntAct/BioGRID) [PMID 20876399, 31046837]; LUZP1 (IntAct/BioGRID) [PMID 26496610]; LYPLA1 (HPRD) [PMID 15247266]; MAP1LC3B (BioGRID) [PMID 29149599]; MAPRE1 (BioGRID) [PMID 35271311]; MAPT (IntAct) [PMID 35063084].
ACTR2 interacts with MARK2 (BioGRID) [PMID 35271311]; MECOM (BioGRID) [PMID 30462309]; METTL1 (BioGRID) [PMID 22863883]; METTL3 (IntAct/BioGRID) [PMID 26496610]; MICU1 (HPRD) [PMID 11721045]; MISP (IntAct/BioGRID) [PMID 26496610]; MNDA (BioGRID) [PMID 35271311]; MTHFD1 (BioGRID) [PMID 35271311]; MYC (BioGRID) [PMID 35013218]; MYH9 (IntAct/BioGRID) [PMID 26496610]; MYO10 (BioGRID) [PMID 36861887]; MYO18A (IntAct/BioGRID) [PMID 26496610]; MYO19 (IntAct/BioGRID) [PMID 26496610]; MYO5C (IntAct/BioGRID) [PMID 26496610]; MYO6 (IntAct/BioGRID) [PMID 26496610]; NAPA (IntAct) [PMID 28877994]; NAPG (IntAct) [PMID 28877994]; NBR1 (BioGRID) [PMID 33545068]; NCKIPSD (BioGRID) [PMID 35271311]; NDUFA10 (BioGRID) [PMID 35271311]; NIF3L1 (BioGRID) [PMID 22863883]; NIN (IntAct/BioGRID) [PMID 26638075]; NME2 (BioGRID) [PMID 35271311]; NPC1 (BioGRID) [PMID 33144569]; NR2C2 (BioGRID) [PMID 30463901].
ACTR2 interacts with NSUN2 (BioGRID) [PMID 22863883]; NTRK1 (BioGRID) [PMID 25921289]; NUDC (BioGRID) [PMID 34079125]; NUDCD2 (BioGRID) [PMID 34079125]; NUDCD3 (BioGRID) [PMID 34079125]; NUPR1 (BioGRID) [PMID 32780723]; OBSL1 (BioGRID) [PMID 24711643]; OGT (BioGRID) [PMID 22863883]; OSGEP (BioGRID) [PMID 22863883]; P3H1 (BioGRID) [PMID 22863883]; PAICS (BioGRID) [PMID 35271311]; PANK4 (BioGRID) [PMID 22863883]; PARD3 (BioGRID) [PMID 34079125]; PARP1 (BioGRID) [PMID 35013556]; PCM1 (IntAct/BioGRID) [PMID 26638075]; PDCL3 (IntAct/BioGRID) [PMID 26496610, 34079125, 35271311]; PFDN2 (BioGRID) [PMID 34079125]; PFN1 (BioGRID) [PMID 35271311]; PHB1 (BioGRID) [PMID 27025967]; PHGDH (IntAct) [PMID 28877994]; PIH1D1 (BioGRID) [PMID 34079125]; PIP4K2C (BioGRID) [PMID 35271311]; PKHD1 (BioGRID) [PMID 34079125]; PLD6 (BioGRID) [PMID 35007762]; PLEKHA4 (BioGRID) [PMID 31091453].
ACTR2 interacts with PLEKHA7 (IntAct) [PMID 28877994]; PLK4 (BioGRID) [PMID 27872092]; POTEF (BioGRID) [PMID 28775156]; PPIA (BioGRID) [PMID 35271311]; PPME1 (BioGRID) [PMID 22863883]; PPP1CB (IntAct/BioGRID) [PMID 26496610]; PPP1R12A (IntAct/BioGRID) [PMID 26496610]; PRDM16 (BioGRID) [PMID 30462309]; PRDX2 (BioGRID) [PMID 35271311]; PRKACB (BioGRID) [PMID 22863883]; PRKN (BioGRID) [PMID 35256949, 35509820]; PSAP (IntAct) [PMID 26370502]; PSMA4 (BioGRID) [PMID 35271311]; PSMB10 (BioGRID) [PMID 35271311]; PSMD7 (BioGRID) [PMID 26344197]; RAD18 (BioGRID) [PMID 27377895]; RANBP1 (BioGRID) [PMID 35271311]; RANGAP1 (BioGRID) [PMID 22863883]; RBBP4 (BioGRID) [PMID 34079125]; RBM27 (IntAct/BioGRID) [PMID 26496610]; RBM39 (BioGRID) [PMID 28302793]; RECQL4 (BioGRID) [PMID 29229926]; RET (BioGRID) [PMID 26638075]; RPA1 (BioGRID) [PMID 22863883]; RPN1 (IntAct) [PMID 28877994].
ACTR2 interacts with RPRD1A (BioGRID) [PMID 22863883]; RPRD1B (IntAct/BioGRID) [PMID 22863883, 28877994]; RPSA (IntAct) [PMID 28877994]; RRBP1 (IntAct) [PMID 28877994]; RSPRY1 (IntAct) [PMID 28877994]; RTCB (BioGRID) [PMID 34079125]; RUVBL1 (BioGRID) [PMID 34079125]; SAFB (IntAct) [PMID 28877994]; SCARB2 (IntAct/BioGRID) [PMID 30833792]; SCLT1 (IntAct/BioGRID) [PMID 26638075]; SDC4 (IntAct) [PMID 28877994]; SEC13 (IntAct) [PMID 28877994]; SEC23A (IntAct) [PMID 28877994]; SEC23B (IntAct) [PMID 28877994]; SEC24C (IntAct) [PMID 28877994]; SEH1L (IntAct) [PMID 28877994]; SEMA7A (IntAct) [PMID 28877994]; SEPHS1 (IntAct) [PMID 28877994]; SEPTIN2 (IntAct) [PMID 28877994]; SEPTIN7 (IntAct) [PMID 28877994]; SERPINH1 (IntAct) [PMID 28877994]; SET (IntAct) [PMID 28877994]; SETD1A (IntAct) [PMID 28877994]; SF1 (IntAct) [PMID 28877994]; SFPQ (IntAct) [PMID 28877994].
ACTR2 interacts with SGF29 (IntAct) [PMID 28877994]; SGTA (IntAct) [PMID 28877994]; SH3BGRL (IntAct/BioGRID) [PMID 31980649]; SH3GL1 (IntAct/BioGRID) [PMID 22863883, 28877994]; SH3GLB1 (BioGRID) [PMID 22863883]; SH3KBP1 (IntAct) [PMID 28877994]; SHARPIN (BioGRID) [PMID 28775156]; SHKBP1 (IntAct) [PMID 28877994]; SIK2 (BioGRID) [PMID 33947818]; SIPA1L3 (IntAct) [PMID 28877994]; SIRT2 (BioGRID) [PMID 34079125]; SIRT7 (BioGRID) [PMID 22586326]; SLBP (IntAct) [PMID 28877994]; SMN1 (IntAct) [PMID 28877994]; SMN2 (IntAct) [PMID 28877994]; SMTN (IntAct) [PMID 28877994]; SNRNP70 (IntAct) [PMID 28877994]; SNW1 (IntAct/BioGRID) [PMID 20467437, 28877994]; SNX9 (IntAct) [PMID 28877994]; SORBS1 (IntAct) [PMID 28877994]; SORBS2 (IntAct) [PMID 28877994]; SPECC1 (IntAct/BioGRID) [PMID 26496610]; SPINT1 (IntAct) [PMID 28877994]; SPRTN (BioGRID) [PMID 33567341]; SPTAN1 (IntAct) [PMID 28877994].
ACTR2 interacts with SPTBN1 (IntAct) [PMID 28877994]; SQSTM1 (IntAct) [PMID 28877994]; SRC (IntAct) [PMID 28877994]; SRP9 (BioGRID) [PMID 22863883]; SRRM2 (IntAct) [PMID 28877994]; SRRT (IntAct) [PMID 28877994]; SSR1 (IntAct) [PMID 28877994]; STAU1 (BioGRID) [PMID 36232890]; STIL (IntAct/BioGRID) [PMID 26638075]; STIP1 (BioGRID) [PMID 34079125]; STK26 (BioGRID) [PMID 35271311]; STOML2 (IntAct) [PMID 28877994]; STON2 (IntAct) [PMID 28877994]; STUB1 (BioGRID) [PMID 34079125]; STXBP1 (BioGRID) [PMID 26344197]; SUGT1 (BioGRID) [PMID 34079125]; SURF2 (BioGRID) [PMID 22863883]; SVIL (IntAct/BioGRID) [PMID 26496610]; SYDE2 (BioGRID) [PMID 35271311]; SYNPO (IntAct/BioGRID) [PMID 26496610]; TBC1D4 (BioGRID) [PMID 35271311]; TCP1 (IntAct/BioGRID) [PMID 26496610, 34079125]; TEX101 (IntAct/BioGRID) [PMID 30097533]; TMPO (BioGRID) [PMID 28902428]; TNIK (IntAct) [PMID 17353931].
ACTR2 interacts with TOM1L1 (BioGRID) [PMID 22863883]; TOP3B (BioGRID) [PMID 34709727]; TP53RK (BioGRID) [PMID 22863883]; TPD52L2 (BioGRID) [PMID 22863883]; TPRKB (BioGRID) [PMID 22863883]; TRAF6 (IntAct) [PMID 17353931]; TRAPPC2 (BioGRID) [PMID 35271311]; TRAPPC2B (BioGRID) [PMID 35271311]; TRAPPC4 (BioGRID) [PMID 35271311]; TRAPPC8 (BioGRID) [PMID 35271311]; TRIM37 (BioGRID) [PMID 33194618]; TRIM67 (BioGRID) [PMID 36215168]; TTLL12 (BioGRID) [PMID 22863883]; TWF1 (IntAct/BioGRID) [PMID 32707033]; UBC (BioGRID) [PMID 16196087]; UBE2N (BioGRID) [PMID 22939629]; UBE2O (BioGRID) [PMID 36273042]; UFM1 (BioGRID) [PMID 22863883]; UNK (BioGRID) [PMID 25737280]; UPF2 (BioGRID) [PMID 35271311]; USP22 (BioGRID) [PMID 35271311]; VCAM1 (IntAct/BioGRID) [PMID 19738201, 22623428]; VCL (HPRD) [PMID 12473693]; VCP (BioGRID) [PMID 35562734]; VIRMA (BioGRID) [PMID 29507755].
ACTR2 interacts with VMP1 (IntAct/BioGRID) [PMID 30833792]; WAS (IntAct/BioGRID/HPRD) [PMID 11052943, 12769847, 19643989, 35768435]; WASF1 (HPRD) [PMID 9889097, 11052943, 15834156]; WASF2 (HPRD) [PMID 9889097]; WASL (IntAct/BioGRID/HPRD) [PMID 10781580, 11052943, 12732638, 15834156, 17092940]; WDR4 (BioGRID) [PMID 22863883]; XPO1 (BioGRID) [PMID 26673895]; YWHAB (BioGRID) [PMID 35271311]; YWHAE (BioGRID) [PMID 35271311]; YWHAG (BioGRID) [PMID 35271311]; YWHAH (BioGRID) [PMID 35271311]; YWHAQ (BioGRID) [PMID 35271311]; YWHAZ (BioGRID) [PMID 35271311]; ZBTB18 (IntAct) [PMID 35800763]; ZNF585A (BioGRID) [PMID 26496610]; ZPR1 (BioGRID) [PMID 22863883]; ZRANB1 (BioGRID) [PMID 35944360].
ACTR2 is in a complex with ACTR3 (IntAct/CORUM) [PMID 9359840, 14681455, 26655834, 32661131]; ACTR3B (IntAct) [PMID 14681455, 26655834, 32661131]; ARPC1A (IntAct) [PMID 14681455, 26655834, 32661131]; ARPC1B (IntAct/CORUM) [PMID 9359840, 14681455, 26655834, 32661131]; ARPC2 (IntAct/CORUM) [PMID 9359840, 14681455, 26655834, 32661131]; ARPC3 (IntAct/CORUM) [PMID 9359840, 14681455, 26655834, 32661131]; ARPC4 (IntAct/CORUM) [PMID 9359840, 14681455, 26655834, 32661131]; ARPC5 (IntAct/CORUM) [PMID 9359840, 14681455, 26655834, 32661131]; ARPC5L (IntAct) [PMID 14681455, 26655834, 32661131].